positive regulation of cortisol biosynthetic process
Homo sapiens, Gene Ontology annotations

Any process that activates or increases the frequency, rate or extent of cortisol biosynthetic process.

Identifier: GO:2000066
Synonyms: positive regulation of cortisol biosynthesis; positive regulation of cortisol formation; positive regulation of cortisol synthesis
Parent terms: is a positive regulation of glucocorticoid biosynthetic process; is a positive regulation of alcohol biosynthetic process; is a regulation of cortisol biosynthetic process
Regulates: positively regulates cortisol biosynthetic process
Aspect: biological process
Evidence codes: IDA direct assay

Genes annotated directly (1):
- WNT4 (Wnt family member 4): involved in, IDA PMID:16981135
